# alpha-amino acid catabolic process

Organism: Homo sapiens
Source: Harmonizome dataset GO Biological Process Annotations 2015
Set type: biological process

The chemical reactions and pathways resulting in the breakdown of an alpha-amino acid. (Gene Ontology, GO_1901606)

Genes (88):
- AADAT (aminoadipate aminotransferase)
- AASS (aminoadipate-semialdehyde synthase)
- ACAD8 (acyl-CoA dehydrogenase family member 8)
- ACMSD (aminocarboxymuconate semialdehyde decarboxylase)
- AFMID (arylformamidase)
- AGXT (alanine--glyoxylate aminotransferase)
- AGXT2 (alanine--glyoxylate aminotransferase 2)
- AHCY (adenosylhomocysteinase)
- ALDH1L1 (aldehyde dehydrogenase 1 family member L1)
- ALDH1L2 (aldehyde dehydrogenase 1 family member L2)
- ALDH4A1 (aldehyde dehydrogenase 4 family member A1)
- ALDH6A1 (aldehyde dehydrogenase 6 family member A1)
- ALDH7A1 (aldehyde dehydrogenase 7 family member A1)
- AMDHD1 (amidohydrolase domain containing 1)
- AMT (aminomethyltransferase)
- ARG1 (arginase 1)
- ASL (argininosuccinate lyase)
- ASPA (aspartoacylase)
- ASRGL1 (asparaginase and isoaspartyl peptidase 1)
- AUH (AU RNA binding methylglutaconyl-CoA hydratase)
- BCAT2 (branched chain amino acid transaminase 2)
- CAD (carbamoyl-phosphate synthetase 2, aspartate transcarbamylase, and dihydroorotase)
- CDO1 (cysteine dioxygenase type 1)
- CPS1 (carbamoyl-phosphate synthase 1)
- DAO (D-amino acid oxidase)
- DDAH1 (dimethylarginine dimethylaminohydrolase 1)
- DDAH2 (DDAH family member 2, ADMA-independent)
- DDO (D-aspartate oxidase)
- DLD (dihydrolipoamide dehydrogenase)
- DLST (dihydrolipoamide S-succinyltransferase)
- DTD1 (D-aminoacyl-tRNA deacylase 1)
- DTD2 (D-aminoacyl-tRNA deacylase 2)
- FAH (fumarylacetoacetate hydrolase)
- FTCD (formimidoyltransferase cyclodeaminase)
- GAD1 (glutamate decarboxylase 1)
- GAD2 (glutamate decarboxylase 2)
- GCAT (glycine C-acetyltransferase)
- GCDH (glutaryl-CoA dehydrogenase)
- GCSH (glycine cleavage system protein H)
- GLDC (glycine decarboxylase)
- GLS (glutaminase)
- GLUD1 (glutamate dehydrogenase 1)
- GLUD2 (glutamate dehydrogenase 2)
- GLUL (glutamate-ammonia ligase)
- GOT1 (glutamic-oxaloacetic transaminase 1)
- GOT2 (glutamic-oxaloacetic transaminase 2)
- GPT (glutamic--pyruvic transaminase)
- GPT2 (glutamic--pyruvic transaminase 2)
- GSTZ1 (glutathione S-transferase zeta 1)
- HAAO (3-hydroxyanthranilate 3,4-dioxygenase)
- HAL (histidine ammonia-lyase)
- HDC (histidine decarboxylase)
- HGD (homogentisate 1,2-dioxygenase)
- HIBADH (3-hydroxyisobutyrate dehydrogenase)
- HIBCH (3-hydroxyisobutyryl-CoA hydrolase)
- HMGCL (3-hydroxy-3-methylglutaryl-CoA lyase)
- HOGA1 (4-hydroxy-2-oxoglutarate aldolase 1)
- HPD (4-hydroxyphenylpyruvate dioxygenase)
- IDO1 (indoleamine 2,3-dioxygenase 1)
- IDO2 (indoleamine 2,3-dioxygenase 2)
- IVD (isovaleryl-CoA dehydrogenase)
- KMO (kynurenine 3-monooxygenase)
- KYAT1 (kynurenine aminotransferase 1)
- KYAT3 (kynurenine aminotransferase 3)
- KYNU (kynureninase)
- MCCC1 (methylcrotonyl-CoA carboxylase subunit 1)
- MCCC2 (methylcrotonyl-CoA carboxylase subunit 2)
- MTRR (5-methyltetrahydrofolate-homocysteine methyltransferase reductase)
- NOS1 (nitric oxide synthase 1)
- NOS2 (nitric oxide synthase 2)
- NOS3 (nitric oxide synthase 3)
- OGDH (oxoglutarate dehydrogenase)
- OTC (ornithine transcarbamylase)
- PAH (phenylalanine hydroxylase)
- PCBD1 (pterin-4 alpha-carbinolamine dehydratase 1)
- PIPOX (pipecolic acid and sarcosine oxidase)
- PPAT (phosphoribosyl pyrophosphate amidotransferase)
- PRODH (proline dehydrogenase 1)
- PRODH2 (proline dehydrogenase 2)
- QDPR (quinoid dihydropteridine reductase)
- SDS (serine dehydratase)
- SDSL (serine dehydratase like)
- SHMT1 (serine hydroxymethyltransferase 1)
- SLC25A21 (solute carrier family 25 member 21)
- TAT (tyrosine aminotransferase)
- TDO2 (tryptophan 2,3-dioxygenase)
- THNSL2 (threonine synthase like 2)
- UROC1 (urocanate hydratase 1)

Link: http://amigo.geneontology.org/amigo/term/GO:1901606
